Organism: Homo sapiens
Source: Enrichr library Rare Diseases AutoRIF Gene Lists
Set type: genes associated with a disease
Resource: https://amp.pharm.mssm.edu/geneshot/

Genes (24):
BFSP1, BFSP2, CHMP4B, CRYAA, CRYAB, CRYBA1, CRYBA2, CRYBA4, CRYBB1, CRYBB2, CRYBB2P1, CRYBB3, CRYGA, CRYGB, CRYGC, CRYGD, CRYGS, EPHA2, GJA3, GJA8, LIM2, MAF, MIP, TMEM114

Gene set: Cerulean cataract
